Set: Amyotrophic Lateral Sclerosis
Species: Homo sapiens
Database: Harmonizome dataset dbGAP Gene-Trait Associations
Description: A degenerative disorder affecting upper MOTOR NEURONS in the brain and lower motor neurons in the brain stem and SPINAL CORD. Disease onset is usually after the age of 50 and the process is usually fatal within 3 to 6 years. Clinical manifestations include progressive weakness, atrophy, FASCICULATION, hyperreflexia, DYSARTHRIA, dysphagia, and eventual paralysis of respiratory function. Pathologic features include the replacement of motor neurons with fibrous ASTROCYTES and atrophy of anterior SPINAL NERVE ROOTS and corticospinal tracts (MeSH).. An autosomal dominant inherited form of amyloidosis.|A degenerative disorder affecting upper MOTOR NEURONS in the brain and lower motor neurons in the brain stem and SPINAL CORD. Disease onset is usually after the age of 50 and the process is usually fatal within 3 to 6 years. Clinical manifestations include progressive weakness, atrophy, FASCICULATION, hyperreflexia, DYSARTHRIA, dysphagia, and eventual paralysis of respiratory function. Pathologic features include the replacement of motor neurons with fibrous ASTROCYTES and atrophy of anterior SPINAL NERVE ROOTS and corticospinal tracts. (From Adams et al., Principles of Neurology, 6th ed, pp1089-94) (Experimental Factor Ontology, EFO_0000253)
Set type: trait
Association: gene-trait associations curated from genetic association studies
Measurement: genetic association by data aggregation from genome-wide association and other genetic association studies

Genes (76):
UNC13A CDC42 KIFAP3 TIAM1 DPP6 C9orf72 ITPR2 ATXN1 SELL ZFP64 SUSD1 OR52K3P CNTN4 MORN2 DISC1 NT5C1A SLC39A11 LIPC FHDC1 CHAMP1 ABTB3 SHROOM3 RASGRF1 GRIN2B SRGAP2
INTS4 KCNMA1 ARSG PDE4B TCEA1 RNF14 TAFA5 RBFOX1 FMN2 RNF144A DMD ADAMTS14 AGBL4 POF1B GUCD1 SLCO4A1 CD1E NKRF SIPA1L2 PKHD1 IL1RAPL2 RBMS2 GRIK2 CDC5L ZNF385B
MPZL1 STAG2 SHB PDE10A HS3ST3A1 NCAM2 CYP1B1-AS1 SPTB MECOM KIAA0586 RD3 GNAL ELF5 BCAS1 LAMA2 GRIN2A SSPOP RUFY1 PEX11A WDR93 DLGAP1 MYLIP CUBN AKAP13 KCNIP4
OTOA
